# RUNX2

Organism: Homo sapiens
Source: Harmonizome dataset JASPAR Predicted Human Transcription Factor Targets 2025
Set type: transcription factor
Association: target gene-transcription factor associations predicted using known transcription factor binding site motifs
Measurement: association by computational motif search

runt-related transcription factor 2. This gene is a member of the RUNX family of transcription factors and encodes a nuclear protein with an Runt DNA-binding domain. This protein is essential for osteoblastic differentiation and skeletal morphogenesis and acts as a scaffold for nucleic acids and regulatory factors involved in skeletal gene expression. The protein can bind DNA both as a monomer or, with more affinity, as a subunit of a heterodimeric complex. Mutations in this gene have been associated with the bone development disorder cleidocranial dysplasia (CCD). Transcript variants that encode different protein isoforms result from the use of alternate promoters as well as alternate splicing. [provided by RefSeq, Jul 2008] (NCBI Entrez Gene Database, 860)

Genes (1607):
H4C15, OPN1MW3, ZBED1, DHRSX, H2BC4, ZDHHC11B, H3C7, DDIAS, LYNX1, POLR2J3, RBSN, LDLR, SDE2, LYNX1-SLURP2, ZNF649, CCZ1B, MPZ, PCDHB11, ZP4, TULP1, SBDS, SH3BGRL, TNNT1, CRLF2, TTC33,
ANXA2R, MDN1, ASDURF, ARL17B, ANKRD46, ARPIN-AP3S2, PTGER1, OR52E2, GPC4, TRA2A, GTF2A1, KRTAP5-1, TVP23C-CDRT4, SLC39A13-AS1, COPS2, ELP5, CFHR3, P2RY8, FEM1C, SLC14A1, OR2C3, TNFSF14, DEFB116, KRT23, SCYGR3,
SCYGR6, AHSA1, VIPAS39, DIPK2A, LILRB1, AP1AR, RPAP3, SYCP2, FGD3, SH2D3C, PWP1, TTC5, SFT2D3, NT5E, COA3, CXXC1, KRT2, TC2N, OR10J5, PGAP1, GCFC2, KYAT1, RAB33B, CDH20, SPATS2,
GGPS1, NUTM1, NOP10, SCGB2A1, ASAP1, FPGT-TNNI3K, KRTAP5-3, HNRNPA1, CBX5, EMSY, TIA1, VLDLR, DNAAF6, FN3K, SLC25A39, NHLRC1, FAM43A, EXOSC4, SLC13A1, MRPL41, TTLL6, TNKS2, INTS8, OR10W1, CD55,
KRTAP21-2, TYW1, RAB30, ZNF99, DNAJC19, COLEC12, NPL, ZFP37, BCLAF1, PLA2G2F, HMSD, H2BC5, CTSK, PACRG, SPATS1, AGXT, CFDP1, ARMC12, SCGB1C2, SLC48A1, DYNC1I2, SUMF1, H2AC11, FTH1, ARFGAP2,
GALK2, PDPK1, CPAP, H2AC1, PARL, UEVLD, MISFA, IFT74, RCAN2, PCDHA6, SSMEM1, E4F1, SEPSECS, NOXRED1, HELQ, MRPS18C, ARHGEF12, UGT2B17, CDK7, P3H1, LRIG3, AKAP13, MARCHF2, ZMAT4, EOLA2,
MAGOHB, FYRD1, LRRC56, DDX24, IFI27L1, SGO1, COX6C, VTA1, MDM2, MRPL30, PACS2, SPEM3, CMAS, ZNF585A, ELOVL3, H2AZ2, SYT4, PJVK, GLI1, EYA1, ANKLE2, ATM, NPAT, DYNC2H1, GPR15,
MSI2, SLITRK2, TEX19, LPGAT1, ATP2C1, TMBIM4, TOB1, UGT3A1, SEPTIN8, NBPF10, CSNK2B, PITRM1, KIF18A, METTL15, TZMP1, MOCOS, RAB27A, PIGB, PIGBOS1, CRISP1, ASAH2, MIS12, OR2T4, EAF1, PRMT3,
CHMP5, CHRNE, FXR1, DERL2, NR0B1, AVIL, ISG20, CFAP299, OR9K2, ATP5F1B, STIL, MIPOL1, MPG, DTYMK, RBM23, POTEF, LRPPRC, SLC38A3, ZNF197, CBR4, CES5A, STING1, FTL, TBL2, HMGN5,
SPRR2E, DHRS12, CDK5RAP2, GNG7, BCL11B, PGGT1B, OR4C3, CHAMP1, LRRIQ3, FPGT, IL17RB, MCM7, FERMT2, CCM2, LPAR3, EDAR, DCK, CC2D2B, PCDHB8, KDM5C, IRF6, SLC6A4, IGFLR1, ZNF444, SOAT1,
MED9, IL7, KMT5C, RHOXF1, MAP1LC3B2, ZNF443, PNO1, GOLGA8B, OSBPL8, PILRA, UNC45A, MFSD11, LYPD8, SWT1, OR7A17, HOMER2, KAT8, TOMM7, POU4F1, SLC39A5, SLC25A48, SLCO6A1, LCE1F, YTHDF3, PTP4A1,
SKP1, TCF7L2, MRPL13, NSUN3, H2BC13, PSEN2, XCR1, OFD1, MAX, MESD, FOLR2, ZNF101, WFDC11, OR4C12, NTN5, SYT12, NHEJ1, HDGFL1, HSPE1-MOB4, HSPE1, TMEM167B, ABCB11, HAUS6, ZNF708, DNAAF10,
FAR2, CD8A, SPDYE8, OR2H1, ANTXR2, FFAR2, CTR9, RSPO1, PIGU, NBPF1, OR10A6, H4C7, UFM1, CAPN12, DLX6, EME1, TFAP2A, INVS, ERP44, ANKRD6, RPS6KL1, ZNF436, RTCA, SLC17A6, CCSER2,
SOX30, UBFD1, EARS2, RBMXL3, ZNF783, RBM25, SAP30BP, RECQL5, JCAD, CNTD1, CCDC178, SFT2D1, CWF19L2, NNAT, POLR1B, RPL23, PRKAG1, RTCB, BCAS1, H3C13, CRTAM, CDIPT, CDH4, PRLH, RGL4,
HSPBAP1, CRPPA, ECI1, UBAC1, APOL1, GLOD4, MRM3, CCDC77, KDM5A, MYO1D, H2BC1, GTF2IRD2B, SLC4A5, IL17F, LNX1, MSANTD5, DYM, CAV3, ZNF584, RNASEH1, RIMBP2, ZNF514, ZNF14, ZNF331, VAMP7,
USP17L7, CLCA1, WBP4, ELOF1, INA, NT5C2, ST3GAL6, DHODH, NEBL, PSMA7, ANKS3, DNAAF8, KLF11, DAZ3, DAZ1, PPIL3, ADD3, PRKN, SERPINB2, CD59, ABCG2, H2AC4, TAS1R1, NUDCD3, PRR20E,
FYCO1, CLDND1, PRAMEF13, VWDE, PCDH15, BOLA2B, NRBP1, EFCC1, DUSP28, PEX11G, BTN3A3, SETD1A, SCGB1D4, ORC5, CHCHD4, HECTD1, GUCY2C, DNA2, VSNL1, SND1, EDNRB, SH3TC2, MPZL3, SEC61G, RRAS2,
REXO5, FCRLB, SUPT6H, SLC25A30, HLA-DQA1, KCNJ1, PPP2CA, AK1, DHRS7, COQ5, LRRC27, LRRTM4, SERF2, SSR3, SART3, CNKSR3, CA7, LY6E, TAS2R31, ZNRD2, SULT2A1, CHCHD5, PYDC1, HNRNPA1L3, CMTR2,
NRBF2, LRRC31, BHLHE40, OR1S2, PCBP1, ZNF527, ATOSA, ANKH, GDPD2, NUP107, SCNN1G, KLF1, ISL2, ZNF266, UBE2R2, TAS2R30, HABP2, NBPF6, KDM8, XAGE3, KRTAP5-2, JTB, FYN, UMOD, ECM1,
GRWD1, CELA2A, RIN2, FOXJ2, OR5K2, CCAR1, AMER2, RNASE7, GMNN, OR10G8, AGA, POLR2J2, POLR2J, SPARCL1, PMPCB, CENPS-CORT, TM4SF1, SOS1, SOX11, PLCXD1, FAM47C, BRSK1, PAMR1, PFN2, ZNF780B,
RPE, TM6SF1, LTK, AP1S2, CFAP210, UBAP1, KRTAP6-3, SIX1, DCTN1, CBLN4, CEP152, CENPH, LCN2, ADAMTS10, NBPF19, GTF2H1, HPS5, PSMB1, ATG5, LZIC, NMNAT1, GTF3C3, IRAK3, ALDH3A2, SELENOF,
PRSS12, SNX15, FBXO8, ASCL4, EVI2B, CENPU, KASH5, CDCA7, RDM1, PSG8, ZNF682, EPHA4, STX17, N4BP2, BIRC2, PIGT, MRPS18B, RAPH1, PXMP2, KLK5, KANSL2, CORO1C, ACOT9, RAD51, NAT10,
DORIP1, HEXB, BTRC, ANXA2, CDKN1B, PPARG, CXADR, MBTPS2, GNGT2, FAM217B, PIWIL3, TBL1X, IFT57, WDR77, OR5W2, CASP8, KPNA5, OPHN1, RNASE10, TTPA, TXLNG, ZNF669, OOSP4A, KCMF1, MVP,
RAD9A, HDGF, SC5D, DPP8, PSMB6, SLN, GSK3A, ATP6V1C1, ZNF180, KRTAP9-6, ZNF732, OR1L1, RBM6, KRTAP10-11, TP53, BPIFB4, COLGALT2, KTI12, KRR1, SERINC3, KRTAP12-3, CPED1, ACOX2, SMCO4, KCND1,
RSU1, CHEK2, ZNF670, OR10H2, MARK3, AMT, NBEA, PSMA2, MRPL32, CSAG2, ZNF614, DIAPH3, ALPP, CARD18, TCERG1, LGALS3, KRTAP26-1, TLN1, SPTBN4, BLVRB, GTF2A2, NBPF20, NBPF15, ELOB, CCDC148,
S100Z, MREG, CLIP2, CREB3L2, MMACHC, TPH2, MCMDC2, LRRC3, SIGLEC16, GRPEL1, FBXO38, COPB1, MOSPD2, VGLL1, MGP, MRPL37, CTBP2, OR10K1, PUDP, LASP1, ZNF652, SULT1E1, DDX56, OR6K2, APOO,
RAD52, ERC1, ABL1, QSER1, USP17L2, KHNYN, FBRSL1, CHI3L1, CRTC2, PNMA3, APOL6, THAP6, ABCA6, G6PC3, AGBL2, GABRA1, PODN, SMIM11, ING5, PSMB4, DEFB119, OR5M9, WAS, NDRG3, APH1A,
GJD3, GSX2, OR5B21, ARL4A, A1CF, NFXL1, IDS, NGFR, RHOXF2B, PELI2, ATP1B1, OR8B8, BTBD2, NFYB, MINDY4B, FAM13C, TAAR2, RPS3A, MIDN, NUDT11, TRPA1, CTSE, TMCC2, ZNF550, AHNAK,
SDF2L1, KIF11, IDE, PCDHB13, SHMT1, DVL3, ATP9A, ATP6V0D2, CHKA, SMYD5, BRDT, TUBA1A, TSPY10, WDR91, TMEM178A, MTSS1, HOXD3, OR4F15, TAF1L, RBM41, MRPL48, CASQ2, MAP4K5, CXCL16, VRTN,
ABCD4, ZNF124, PDE1B, INHBC, MSH4, EIF5AL1, CLCN7, CFHR4, HOXC9, ADAMTSL3, RHBG, ZNF235, RUNX2, TIGIT, GPD1, CGNL1, CXCR6, DMRTC2, LGALS9, KMO, ISCA2, MAGEB3, FCRL4, PDZK1, PIK3C2B,
MIURF, DGKA, SETD6, CCT6A, SNW1, KCTD10, UBE3B, ACOX1, TEN1, PARP16, ZNF709, ARF3, SMOX, DPPA4, GPR68, SELENOP, KIF5A, ZNF675, OR11G2, ZNF816-ZNF321P, ZNF816, BPHL, SLC3A1, NXPH2, PPHLN1,
YAF2, SPRR3, GPIHBP1, ALS2, TFAP2D, CARD6, TSPAN8, ANGPT4, COX7B, BBOF1, ARHGDIG, ZKSCAN2, ZNF366, TACC2, ZNF571, ZNF606-AS1, VAMP8, GGCX, PRKACB, MAVS, NUP54, CPNE2, GMCL2, HSPA4, CACNB2,
EXOC3L2, PCDHB7, MISP3, SLPI, RAB34, NID2, MKRN3, ADH5, MAML3, RSPRY1, PSME3IP1, APOBR, GYPC, BOD1, INO80, FAIM2, LYPD5, ZNF283, FAM234A, SSR1, TMEM102, TAF1C, CLINT1, NME9, FBXL5,
ZBED11, UNC50, COA5, EIF3L, KRTAP22-1, PHGDH, NOTO, DARS2, ABHD5, IL18RAP, OGFRL1, NRAS, ARL6IP1, PRKD2, CERK, ACRBP, SDCCAG8, UBE2W, TRAPPC8, BFAR, PARN, TRAPPC2, LRCOL1, PLCL2, UTP3,
FBXO6, MACC1, GZMA, TP63, COL21A1, PPP1R2B, TXN2, CT55, MUSK, CCNT2, TBL1XR1, TAS2R20, EID1, MTF2, SERPINE3, ADARB1, HDDC3, DUS3L, USP17L3, MRPS23, GCM2, CHDH, ACTMAP, MYCBP2, SNAPC3,
CENPN, UNC80, MARCHF3, DDX53, ZNF2, FXYD6-FXYD2, CHIC2, AP4E1, DMTF1, PAX4, ELMO2, ALG2, SEC61B, COPS3, KCTD4, SLC17A3, NFE2L1, RPAP2, OTULIN, NOB1, CCDC88A, TPBGL, LRRFIP2, SKA3, MRPL57,
AP5B1, ZC3H6, CEP95, OLFM2, ZNF558, ACAA1, NXPH4, B3GNT3, GNA14, SELENOO, VPS35L, ZNF510, STK32B, SPINT4, MBL2, RAB40A, BBIP1, NTRK2, CMA1, CCNG1, RPUSD4, SIRAL1, TRMT10C, MDFIC, DKK3,
RNF44, LAMTOR2, MYF5, BOLA1, H2AC21, DGAT2L6, FAM47E-STBD1, USP6NL, CCDC167, ADAM9, TM2D2, SLC30A10, BAZ2B, UTP25, DDX19B, AARS1, ZNF462, PRAMEF9, CCDC150, ZNF566, TMPRSS4, MMP14, ALPK3, RSRP1, POLG2,
TSC2, SMIM8, OR5K3, TUT7, CASP9, LUC7L, SAXO1, RRAGA, TSNAX-DT, ST20-MTHFS, ASCL5, PDCD1LG2, ALKBH8, PHB1, ACTL6A, AKAP8L, MRPL4, APOE, HLA-E, S100A5, TRIM55, TRPV3, STPG1, CCR7, PHF13,
LRCH2, TEX11, GABRE, POLR2E, CENATAC, ETS2, POF1B, ARHGEF16, OR4Q3, DHX8, RNF32, MLLT11, GPR84, RWDD2A, RHCG, STAU1, TSPYL1, SPTLC2, SMIM46, MORN3, UBE2L6, ARB2A, MRPS6, ALPK1, KRT1,
N4BP2L2, BROX, GLRA1, DEFB115, UXT, MRPL45, RIC8B, SNRPC, FRG2B, FRG2, KBTBD12, DIRAS2, SRSF3, KRT77, TNIP1, GBP1, GNL2, SPSB2, POTEB3, RPL23A, RNF212B, SNAPC5, SLC22A12, HSPA1L, LCN6,
RAB11FIP5, TRIM58, ADA, SMIM10L2B, SYNPO2, ZBTB35, SAMD4B, GMFG, LY6G6F, DMAC2, SEC22B, CCDC112, LHFPL2, PGA3, CD5, FUCA2, KRTAP10-8, OR1F1, FANCM, SASS6, TRMT13, BBC3, METTL3, TAS2R50, POTEI,
SAFB2, OR52I1, GPR146, GON4L, DNAH5, TRIM41, PSMC6, CRCP, OR4D2, SCN3A, BUB1B, CCN4, STK24, ZNF564, URAD, DSG1, TSPAN11, PTPRU, TMEM268, PGF, PITPNM3, VWA2, MRPS35, TRAF5, LSMEM1,
TRIT1, ORC4, POLR3B, CNRIP1, TOM1L1, IGSF1, CCDC12, ELL3, USP33, DNAJC27, KRT76, CD226, WDR38, DPYSL2, PNMA2, CATIP, NYX, ZC3HAV1, PON1, ZNF891, CEP83, XRCC5, PDE4C, MEIOSIN, C1GALT1,
HRH4, ANKRD49, MRE11, OR51I1, NDFIP2, C3, SMIM31, ATIC, NIFK, NAXE, CPLX4, HAT1, PRDX5, MUL1, AAGAB, LOC112694756, LCN9, OR5D18, VGLL2, HSF2, FAM221A, CCNQ, CNGA4, FHIP1B, NAA25,
METTL13, RPL11, ABHD17B, STK32C, EIF2A, PPDPFL, SLC1A4, LZTR1, KRTAP3-3, FASTKD4, MAGEB6B, PCDHGB6, ERRFI1, OR2A42, TEDC2, TRIM67, PM20D1, IL1A, SGMS2, TCN1, MAP1S, CSNK1E, PSPN, SRSF6, TINAG,
PSPC1, PATE4, CA8, SGO2, SH3BGRL2, BCL7A, TYMS, STYK1, PRAMEF8, TLR10, MORN4, HORMAD2, PLAAT5, GID4, ATPAF2, GPRIN1, FBXO25, TCAIM, PCDHGA2, CEP290, TMTC3, TUBA3E, NEK7, IL17RD, NAT8,
SPATA20, RSF1, AAMDC, GREM2, SIRPB1, SUPT5H, RPS16, F5, BMPR1B, PI4K2B, ZNF30, PLEKHG6, OR4D10, ADAMTS6, RTL3, MIPEP, RCAN1, KIAA1191, HLA-DQB2, SDF2, FARSA, USP7, KNOP1, ENPP1, BRIP1,
NKIRAS1, PCDHGA5, OR1L6, CMC4, SH2D2A, OR10T2, ATOH8, SLC22A8, ZNF786, PDE2A, SCML2, XRN1, FRS2, GPRASP2, RAMP1, CHRNB1, HOGA1, IZUMO1, WIPI1, DUSP12, MYO7A, LYSMD1, NDUFAB1, RPS10, RPS10-NUDT3,
DERL1, POLGARF, RBMX, DNTTIP2, RBM26, NBR1, BRCA1, TRIM6-TRIM34, ACLY, ODAD4, HDHD3, BDNF, KDM4A, COL6A5, DCAF11, AQP9, RAD51AP1, SMIM5, TCHP, RAD54B, DROSHA, MAP3K8, CPNE7, FBXO45, WDR53,
SARS2, USF3, TOMM5, ERLEC1, CHRM2, NSA2, CIRSR, RBBP5, CABIN1, ZNF625, PDHA2, KLF6, TAL1, CUL1, LAMB3, TLR1, TLR6, GRPEL2, TRIM37, CGN, MEMO1, MTMR10, HNRNPCL3, ZNF626, CLEC3A,
PLPP1, EBPL, ARPC5, NAA35, KIF20B, DDI2, TNS1, RADX, RGS9BP, CDC50A, ARHGEF1, NIP7, OR1L8, SEC24A, KATNA1, DDX18, MEI4, RARA, FAM90A10, FAM90A19, HOXC6, TRAPPC4, RPS25, SIRT4, PARPBP,
NUP37, ZDHHC7, GDI1, PSORS1C2, CYP2B6, FABP4, CCNH, SLC35G6, PEX12, LTBP4, NRM, HSPA5, ARMC7, KCNH8, TSTD1, AP1G1, MAP10, SOD1, CSMD3, CTU1, ADSL, AFAP1L1, TAS2R38, SPANXD, ZNG1A,
GAPT, AMBRA1, DENND2D, TNNI3, LRRCC1, ACD, SLC2A9, PYY, NAGS, MAPK1IP1L, TMEM168, GPR34, CD300LG, ABI3BP, BCL6, OR11A1, TAS2R43, PCP4L1, KCNA4, HYI, BCDIN3D, TMEM43, SELENOV, BORCS8, H2BC26,
FBXW9, ZNF554, ZNF112, SLC35H1, TDRD6, SCYGR1, HNF1A, FBXL22, OR7C2, OGN, LY6G6F-LY6G6D, TMUB1, P2RX5, GSTA4, MSANTD3-TMEFF1, FOXB2, DOK2, OR8B4, GRIK4, IGFBP6, GSTZ1, POMT2, LYG2, USP49, OXSM,
KRT27, ITSN1, EPB42, TMEM196, PDCD10, ZSCAN5A, LRRC74B, APBA3, MTERF2, ALDH3A1, CHST10, NIF3L1, PTPN2, OCEL1, LENG8, PRMT9, BCAS2, EMX2, MED25, U2AF1L4, ZNF676, PSENEN, NUP210L, PHKG1, NHERF4,
PELP1, RPS4Y2, SLC22A9, LAD1, STK38, ESPL1, HBG1, GNLY, MORF4L1, MECP2, IFT22, CCL16, PCBP4, OR1B1, AP1M1, CHD9, TAF11L7, ARTN, UBL5, FBXL12, ADORA2A, SLC7A7, MRPL52, MIX23, GPR137B,
SHCBP1L, OR5M11, TAF11L4, PCNP, FAM47B, AKR1B1, ECM2, HOXD12, UBE2T, BRD1, CSGALNACT1, CTAGE8, PATE2, SOX17, FAM76A, MEGF10, FAM171A2, RMI2, CLEC1A, PCSK6, SLCO1C1, ZNF92, SNX27, GPHN, ZBTB1,
PNISR, SPAG9, IKZF2, MS4A3, BBLN, CPAMD8, RHNO1, SGPP2, CDKL4, CLU, SARAF, SLC29A2, GALNT3, KLRF1, RBMY1B, RBMY1D, HELZ2, DPEP1, SALL2, AURKAIP1, XIAP, TBP, FKBP3, DDX6, RNASE11,
SEPTIN7, FBXO3, BCL2, ZNF506, ERLN, SLC4A7, SETDB2, MTR, CENPM, SMIM45, TMTC4, LRRC7, RIOK3, UMODL1, PRELID1, RAB24, MED23, ENPP3, PLSCR5, OR5V1, LDHA, NADSYN1, TSC22D2, DHCR7, FXYD3,
SH3D19, ZMYND11, RNASEK, OR4C13, VCPKMT, BOC, TRMT10B, ARHGAP9, VPREB3, OR2A14, NLRP2B, PRAMEF14, CCDC82, JRKL, ARMS2, ETFA, CAB39L, TPR, NDUFA11, PIGM, EDARADD, HNRNPLL, DAZAP2, NKG7, KCTD6,
IFNL2, SENP1, POC1B-GALNT4, TOX4, TRMT1L, ASIC5, EIF1B, AGPAT4, ROBO3, TGFBR2, ZNF780A, SCML1, ITPR2, RGS18, ARPC3, GTF2I, ZNF480, MYBL2, ATXN2L, NLRP4, KBTBD3, S1PR4, THRSP, AIMP1, OR52N5,
FSCN1, TMEM81, RYR1, PPP1R9B, EXD2, CNTNAP5, MLLT10, IMPG2, THSD1, DPP10, NSG2, LLGL1, ENPP7, LONP1, COG1, CACNB3, SLC37A4, POU3F2, COPS5, HNRNPH3, OR4C45, CADPS, EFR3A, SLC39A12, IQGAP2,
ZDBF2, ERP29, MTHFD1, HNRNPCL4, EXO1, DOK7, TRAM1, GOLGA3, ELFN1, SENP7, CYP2C8, TM9SF4, GOLGA8H, STAM2, GPRC5D, SYNDIG1, GALNT6, GRIP2, OSGIN1, SMCHD1, PPAN-P2RY11, MYADM, ANP32A, GIGYF2, SKOR2,
LIPI, EEF1AKMT2, RUNX3, ISOC2, MSR1, TXNL4B, CD180

Link: https://ncbi.nlm.nih.gov/gene/860
